Organism: Homo sapiens
Source: Harmonizome dataset DisGeNET Gene-Disease Associations
Set type: disease
Association: gene-disease associations curated from genetic association studies
Measurement: genetic association by data aggregation from genome-wide association and other genetic association studies

Genes (7):
C9orf72 TRIP13 TSEN2 SLC2A1 ACAT1 DPYS TSEN54

Gene set: Extrapyramidal Dyskinesia
Link: https://www.disgenet.org/browser/0/1/0/C1848528
